Gene set: IST-MEL1
Species: Homo sapiens
Database: Harmonizome dataset COSMIC Cell Line Gene Mutation Profiles
Set type: cell line
Association: gene-cell line associations by mutation of gene in cell line
Measurement: gene mutation by data aggregation

Genes (564):
ZSCAN9, BIN1, CEP104, KIR2DL1, PACSIN3, GNB1L, UNC80, CASP12, LIMA1, CDK11A, SURF6, TXNDC8, HELZ, ACSM2B, MAP3K9, CNBD1, GIMAP1, HHLA2, AGAP7P, PTPRT, SPAG9, MSH4, LRIF1, SACK1A, CIMIP2A,
MUC4, ZNF568, FHOD1, ENKUR, LRRC47, MYOCD, SMARCD2, NTRK2, GGT7, NAGA, LY6G6D, PYROXD2, FAM117B, HELZ2, RAD51AP2, NOX5, SCN5A, TMEM212, ASXL3, ZNF790, GPRC5C, ERI3, BTBD9, SERPINB8, CLDN1,
SLC16A4, NEMF, MCM2, UNC13B, OR6B3, PRLR, TRPS1, GRAMD1C, CCDC157, AHNAK2, UBASH3A, OSBPL5, LMX1B, ZNF326, PHRF1, GRIA4, ATG9B, GOLGA6L2, F10, KDR, BCO2, TMEM69, P2RX2, PTPRR, USP37,
ACSM2A, CXCR5, CUX2, TTN, MYH7B, CYP8B1, TARS1, CHD6, CYFIP1, COL4A6, NEDD4, FABP2, SRCAP, ZNF695, GRIA1, SIRPD, DDX60L, IRS2, PAK2, ANKRD36, CD163L1, FREM3, AP3B2, TM9SF2, CD101,
GOLGA8J, ADAMDEC1, CFAP53, ZFHX4, MYOM3, TP53, PHETA2, TM4SF20, OR2A5, LYST, EPS8L3, GUF1, ERN2, PRDM16, PLEC, OBSCN, CYP11A1, WASHC2C, BCAR1, NDNF, BCR, HAL, MMP11, FOXA2, ARMC3,
NOS1, CCDC50, FLACC1, XDH, GRID1, ZMPSTE24, NLRP5, MAPK7, TRPM7, DRD2, HMBOX1, NUP153, GALNT5, PDE4DIP, SEMA5B, WNK2, CLCA1, ZNF208, H4C9, HERC2, MEOX2, GRIN3A, ITPRIP, AIRE, OR1J2,
TMEM132B, KPNA7, TLR10, BDP1, GTF2E1, AFG2B, UNC5D, TDRD5, UAP1L1, HSF1, PREX2, MUC12, COL21A1, ASPRV1, GUCY2F, TNRC6B, DPEP3, USH2A, CHRNB3, VPS16, GGTLC1, STARD4, JUND, RYR2, ANXA2,
NACC2, U2AF1, PGM2, XIRP2, MBTPS2, CYP2A7, POLR3E, KCNB2, GSTCD, EIF4G3, OR1L8, BMPR2, CAPN8, GALNT16, RIMBP3, CACHD1, ADRA1A, GSTM4, CPNE3, SBF1, FRY, RIF1, OR10H3, SCAPER, LAG3,
SLC13A1, BRWD3, PATJ, SEMG1, DUS2, CCDC63, CETN3, C6, FAM234A, OR6B2, PODN, SYCE1, SLC4A11, OR52I2, SYNE1, ATP11A, DOCK3, RGS12, CST5, LMO7, MYH11, SLC9A7, ZNF536, ZKSCAN1, CDH20,
ZNF638, VTCN1, SLC44A5, KIR2DL3, OR10G4, ERF, ROPN1B, SLC12A7, MYO5A, DHRS1, MANBA, RPTN, ITPKC, ADAMTS14, PAM, CRYBG1, MCM5, MYBPC2, BABAM2, VHLL, NBPF20, MLF1, WDFY4, FASN, ZNF507,
TFAP2B, MYH6, DDX50, INTS3, PCDHB2, SCN1A, SPDL1, ABTB3, PARP8, PLCB3, ADGRB3, HSD3B2, MEP1B, DCLRE1A, ZNF558, L1TD1, DNAH8, IFT70B, PCDHA1, GTF2H4, RHPN1, IFT122, AHNAK, SMC5, CSMD3,
CDH3, ZNF461, PLAGL1, MMP25, IL27RA, GALR1, OR2C3, ABCA12, SPTA1, MAT1A, FBXL7, CHST9, ADGRV1, LCT, FNDC1, POLN, CREBBP, CAMSAP1, FRG2C, GLIS3, CCDC88C, CTNND2, PLB1, MDN1, FOXRED1,
SYCP2, SYN2, SNX8, DHX38, CEP162, TRRAP, CASD1, DNAH5, ATP10A, TTC28, BIRC2, EFHC1, ANKRD31, APOL1, IFITM5, SLCO1A2, AXIN2, USP43, ABCB1, AGBL1, HIF3A, GTF3C1, ADCY9, KCNH2, KLHDC4,
ESF1, TMC3, BRAF, OPTC, UBE2E3, CACNA2D3, XRCC5, SPATA6L, ZNF692, XPR1, TUT4, C7, CAMSAP2, HLA-DQA2, PRUNE2, FRMPD1, ABCA13, A1CF, MS4A1, RSPH4A, CSMD1, LRP2, PCDHB4, COL4A4, KANK4,
BCAN, SUPV3L1, ARHGAP4, LRBA, CACNA1B, ASIC5, SPTBN1, ZNF543, SMTNL1, VARS1, TGFBR3, TMEM53, VSIG2, MACF1, RRP8, PNPLA6, VN2R1P, OR5F1, PCDHA2, AGBL2, CYP11B1, ANKHD1, HCAR1, KLK9, TGDS,
SV2C, COL22A1, ERG, SLC17A3, TYMP, RHBDD1, SLCO1B3, PPARGC1A, TP73, ELL3, STEAP1, COL5A2, OR2M2, FBXO11, POP1, ARHGAP32, CHPF2, ITIH1, DDX12P, ALPK1, SYCP1, DAB1, MROH2B, KIF17, ZDHHC21,
RASSF6, ERCC4, RET, SLC35F1, PCDHB18P, PRKCD, OR2A14, SCN11A, APOBR, CRPPA, FAM170A, FAT2, SAAL1, RBM44, TTC39B, ANK1, HLA-DQA1, TCF20, CENPE, RAD54B, GNL2, COL19A1, ATP8A1, TMTC1, ZSCAN20,
VCAM1, NKX6-3, THEMIS, KIF4A, LEKR1, CDK4, TOPBP1, MPP7, KRTAP5-10, PIK3C2G, RASGRP4, DNAJA1P5, KCTD18, LTK, RYR3, EPHA10, PRKD2, RHBG, HPS4, DRP2, NPAS1, SPEN, PML, TBC1D9, BLTP2,
INHBA, PLCXD3, BAP1, MAGEC3, ZNF202, ANKRD36C, SCD, FLNB, MEI1, DQX1, CDC45, TCF4, MACROD2, DGKQ, EPHA8, CCNB3, JAK3, ZNF844, COL9A1, CCDC116, FOXD4L1, ADAMTSL2, PRRC2A, HLA-C, PLCB1,
ANKHD1-EIF4EBP3, ZBTB22, TP63, IER5, SEC24B, DGKG, LINGO1, OR10J5, DOCK11, IFNAR2, ARPP21, FMOD, PCDHGC4, CATSPER2, H1-5, FAIM2, PIEZO2, BTK, POLR2A, EGFLAM, DYSF, PGC, BIRC3, RASA3, SRRM2,
ZHX3, HECW2, VWF, PZP, RFX7, NRXN2, ASTN1, ZNF106, PCBD2, SLC4A3, PLA2G5, POP4, FOXL2, PXDNL, LAPTM5, ZCCHC2, DDRGK1, SORCS2, PSD2, KIF9, HAUS6, CDK11B, ERC1, CFTR, SAP130,
ESRP1, TPSG1, DNMT3B, ZNRD2, OR8B2, RCN2, DEFB115, WNK4, ZNF335, MUC16, GABRG2, BLTP3B, PROX1, AGRP, GRIN2C, SLC67A2, CHGB, FBF1, SH3KBP1, PARP9, DLEC1, DSP, ABLIM3, SLC12A3, STARD7,
GGT6, SPAG1, CPA2, SUPT7L, TCHH, PTPN13, HIVEP3, ACSM5, INHBB, NEDD1, SGMS1, HSPG2, ZC3H8, KIR3DL3
